swollen elongated cell
Schizosaccharomyces pombe, PomBase single-locus phenotype annotations

A cell morphology phenotype in which a cell has a larger volume, greater length, greater diameter, and greater length:diameter ratio than normal.

Identifier: FYPO:0001429
Synonyms: elongated cell with increased cell volume
Parent terms: is a swollen cell; is a increased cell length
Child terms with annotated genes: swollen elongated multinucleate aseptate vegetative cell (5); inviable swollen elongated vegetative cell (31); viable swollen elongated vegetative cell (12); swollen elongated cell with enlarged nucleus (10); branched, swollen, elongated, multinucleate vegetative cell (2); swollen elongated multiseptate vegetative cell (7)

Genes whose perturbation gives this phenotype (1):
- myp2 (Myo3-like myosin II heavy chain myp2): myp2::his7 (disruption, Null, microscopy) PMID:9398685

Further genes annotated to more specific terms (51):
- tbf1 (DNA-binding factor Trf1)
- SPOM_SPAPB1E7.01C (uncharacterized protein)
- rgf2 (RhoGEF for Rho1 Rgf2)
- cdc12 (cytokinetic formin Cdc12)
- byr4 (two-component GAP Byr4)
- pop1 (cullin 1 adaptor protein Pop1)
- myo2 (myosin II heavy chain myo2)
- cdc18 (MCM loader)
- moe1 (translation initiation factor eIF3d)
- SPOM_SPBC887.12 (P-type ATPase)
- ade10 (bifunctional IMP cyclohydrolase/phosphoribosylaminoimidazolecarboxamideformyltransferase)
- shk1 (PAK-like kinase Shk1)
- gdt1 (GDT1-like protein)
- ade8 (adenylosuccinate lyase Ade8)
- ssn6 (transcriptional corepressor Ssn6)
- rho1 (Rho family GTPase Rho1)
- sid2 (serine/threonine protein kinase (NDR family) Sid2)
- cdc22 (ribonucleoside reductase large subunit Cdc22)
- uap2 (U2 snRNP-associated protein Uap2)
- rad24 (14-3-3 protein Rad24)
- sbg1 (actinomyosin ring linker protein Sbg1)
- cdc13 (G2/M B-type cyclin Cdc13)
- tea4 (tip elongation aberrant protein Tea4)
- dld1 (dihydrolipoamide dehydrogenase Dld1)
- ade5 (phosphoribosylglycinamide formyltransferase)
- ade6 (phosphoribosylaminoimidazole carboxylase Ade6)
- bgs1 (primary septum and spore wall linear 1,3-beta-glucan synthase catalytic subunit Bgs1)
- pgk1 (phosphoglycerate kinase Pgk1)
- cdc5 (splicing factor Cdc5)
- usp108 (U1 snRNP-associated protein Usp108)
- mnn9 (mannan polymerase complex subunit Mnn9)
- wsp1 (actin assembly factor)
- tif52 (translation initiation factor Tif52)
- fas2 (fatty acid synthase alpha subunit Fas2)
- ade4 (amidophosphoribosyltransferase Ade4)
- sum3 (translation initiation RNA helicase Sum3)
- stg1 (SM22/transgelin-like actin-modulating protein Stg1)
- ssr2 (SWI/SNF and RSC complex subunit Ssr2)
- cwh43 (glycosylceramide biosynthesis protein)
- kin1 (MARK/PAR-1 kinase Kin1)
- rum1 (CDK inhibitor Rum1)
- nuc2 (anaphase-promoting complex TPR lobe subcomplex subunit Apc3)
- tgs1 (RNA methyltransferase Tgs1)
- int6 (translation initiation factor)
- ade7 (phosphoribosylaminoimidazolesuccinocarboxamide synthase)
- mid1 (anillin-related medial ring protein Mid1)
- act1 (actin)
- anp1 (mannan polymerase I complex subunit Anp1)
- pck1 (protein kinase C (PKC)-like Pck1)
- pof10 (F-box/WD repeat protein Pof10)
- rga1 (Rho-type GTPase-activating protein Rga1)
